calcium metabolism disease
Rattus norvegicus, Alliance of Genome Resources disease annotations

Disorders in the processing of calcium in the body: its absorption, transport, storage, and utilization.

Identifier: DOID:10575
Synonyms: calcium metabolism disorder; calcium metabolism disorders
Parent terms: is a mineral metabolism disease
Child terms with annotated genes: renal hypomagnesemia 5 with ocular involvement (1); rickets (19); hypercalcemia (9); calcinosis (79); pseudohypoparathyroidism (3); Hypercalciuria (6); Hypocalcemia (8)
Evidence codes: IEA electronic annotation; IEP expression pattern

Associated genes (5):
- Adcy10 (adenylate cyclase 10): implicated via orthology, IEA based on ADCY10 (Hsa)
- Akap5 (A-kinase anchoring protein 5): marker, IEP PMID:12542670
- Casr (calcium-sensing receptor): implicated via orthology, IEA based on CASR (Hsa) | marker, IEP PMID:22137721
- Tbx1 (T-box transcription factor 1): implicated via orthology, IEA based on TBX1 (Hsa)
- Vdr (vitamin D receptor): marker, IEP PMID:19929616

Further genes annotated to more specific terms (103):
Abcc6, Adar, Ager, Agt, Akp3, Alpi, Alpl, Alpp, Amelx, Ammecr1, Ap2s1, Atp5f1d, Bglap, Bmp4, Brd4, Cd40, Cd40lg, Cenpc, Clcn3, Clcn4, Clcn5, Cldn19, Cmpk2, Ctnnb1, Cyp24a1,
Cyp27b1, Cyp2r1, Cyp3a2, Cyp3a62, Cyp3a9, Dmp1, Enpp1, Erbb2, Fam111a, Fam111al1, Fam20a, Fam20c, Fbn1, Fgf2, Fgf23, Galnt3, Gna11, Gnas, Golgb1, Gpx1, Gpx3, Gsn, Ifih1, Il6, Isg15,
Jam2, Kl, Lbr, Lsm11, Mgp, Mir133b, Mir155, Mthfr, Myorg, Naa60, Notch1, Nt5e, Ocln, Pdgfb, Pdgfrb, Phactr1, Phex, Pik3r1, Pla2g7, Polg2, Pth, Pth1r, Pthlh, Rnaseh2a, Rnaseh2b,
Rnaseh2c, Rrp12, Runx2, Samd9, Samd9l, Samd9l2, Samhd1, Slc20a2, Slc29a1, Slc34a1, Slc34a2, Slc34a3, Smarca4, Snord118, Sod1, Sod2, Sparc, Spink1, Spink1l, Spp1, Stx16, Tagln, Tnfrsf11b, Trex1, Trmt5,
Trpm6, Vkorc1, Xpr1
